egf signaling pathway
Homo sapiens, Harmonizome dataset Biocarta Pathways

Link: http://cgap.nci.nih.gov/Pathways/BioCarta/h_egfPathway
Set type: pathway
Association: protein-pathway associations from curated pathways
Measurement: association by literature curation

Genes (20):
- SOS1 (SOS Ras/Rac guanine nucleotide exchange factor 1)
- PIK3R1 (phosphoinositide-3-kinase regulatory subunit 1)
- RASA1 (RAS p21 protein activator 1)
- MAP2K4 (mitogen-activated protein kinase kinase 4)
- HRAS (HRas proto-oncogene, GTPase)
- PLCG1 (phospholipase C gamma 1)
- JAK1 (Janus kinase 1)
- ELK1 (ETS transcription factor ELK1)
- STAT1 (signal transducer and activator of transcription 1)
- EGF (epidermal growth factor)
- GRB2 (growth factor receptor bound protein 2)
- PRKCB (protein kinase C beta)
- EGFR (epidermal growth factor receptor)
- PIK3CA (phosphatidylinositol-4,5-bisphosphate 3-kinase catalytic subunit alpha)
- MAP2K1 (mitogen-activated protein kinase kinase 1)
- SHC1 (SHC adaptor protein 1)
- MAPK8 (mitogen-activated protein kinase 8)
- STAT3 (signal transducer and activator of transcription 3)
- MAP3K1 (mitogen-activated protein kinase kinase kinase 1)
- PRKCA (protein kinase C alpha)
